cellcell
Homo sapiens, Harmonizome dataset GeneRIF Biological Term Annotations

Set type: biological term
Association: gene-biological term associations from literature-supported statements describing functions of genes
Measurement: association by literature curation

Genes (278):
ABI1, ABI2, ACTB, ACTG1, ADAM10, ADAM12, ADAM15, ADAM9, ADGRE5, ADORA2B, AFDN, AJUBA, AKT1, ALCAM, AMER1, AMOT, AMOTL1, ANGPT1, ANXA2, ANXA6, APC, APLNR, APP, ARHGAP21, ARHGAP35,
ARHGAP5, ARHGEF18, ATP1A1, ATP1B1, ATP6V1D, BAIAP2, BSG, BST2, CADM1, CADM3, CADM4, CAMTA1, CASR, CAV1, CCKBR, CCL2, CCL21, CCND1, CCR7, CD151, CD2, CD28, CD2AP, CD44, CD58,
CD63, CD81, CD9, CDCP1, CDH1, CDH13, CDH2, CDH3, CDH5, CDK5, CDKN1A, CDKN1B, CDON, CEACAM1, CLDN1, CLDN4, CLMP, COL18A1, CRTAM, CSK, CSNK1A1, CTNNA1, CTNNA3, CTNNB1, CTNND1,
CTNND2, CTTN, CXCL16, CYTIP, DBN1, DENND6A, DIAPH1, DLG1, DLG5, DNM2, DOCK3, DSG1, DSG3, DSP, DUOXA1, DVL1, EGFR, ELP1, EPB41L5, EPHA2, EPHB3, ERBB2, ERVW-1, ESR1, EXOC3,
EZR, FAT1, FES, FGF2, FLNA, FLOT2, FOS, FOSB, FRMD5, FUT1, FUT3, GCNT1, GJA1, GJD2, GLI1, GNA12, GNAI1, GOLPH3, HGF, HIF1A, HOXA4, HSP90AA1, ICAM1, ID1, IKBKB,
IL24, IQGAP1, ITGA2, ITGA3, ITGA5, ITGA6, ITGAV, ITGB1, ITGB4, JUN, JUNB, JUND, JUP, KDR, KIAA0319, KIF3A, KLK6, KLRF2, KLRK1, KRIT1, LAMA5, LGALS3, LILRB1, LIMK1, LIN7B,
LPP, LRRC7, MAGI1, MAGI3, MAPK8, MARCHF2, MCAM, MGAT5B, MUC1, MUC13, MUC5AC, MYL2, MYO10, MYO1D, MYO9A, NCAM1, NCR1, NECTIN1, NECTIN2, NEDD4, NET1, NEWENTRY, NFE2L2, NFKB1, NME1,
NOTCH1, NPHP1, NPPB, NR2E3, NRXN3, OCLN, PAK1, PAK2, PAK6, PALS1, PARD3, PBRM1, PCDH11X, PCDH7, PCDH8, PENK, PFN1, PICK1, PIK3CG, PKD1, PKHD1, PKN1, PKP1, PKP2, PKP3,
PLAU, PLAUR, PLCG1, PLEKHG5, PLPP3, PPFIA4, PPP2CA, PPP2R2B, PRKCD, PRKCE, PRKD1, PRNP, PROM1, PSEN1, PTEN, PTGS2, PTK2, PTK2B, PTPN1, PTPN11, PTPRE, RAB14, RAC1, RAP1A, RAP1B,
RAP1GAP, RAPGEF2, RAPGEF3, RELA, RHOA, RHOH, ROCK1, RREB1, RS1, S100A10, SCN2B, SCN3B, SCRIB, SEMA3A, SEPTIN1, SERPINB3, SERPINF2, SIGLEC5, SMAD7, SORBS2, SRC, ST14, STAT3, STK11, STOX1,
TBX18, TEK, TERF2IP, TGFB1, TIAM1, TJP1, TM4SF5, TMPRSS2, TMSB4X, TNC, TNF, TNK2, TNKS, TP73, TRIP10, TRIP6, TSPAN8, TUBA1B, VCAM1, VCL, VMP1, WAS, WNT1, WNT5A, YWHAQ,
ZBTB16, ZEB1, ZYX
